microRNA set: CD40
Species: Homo sapiens
Database: miEAA, NPInter mature

microRNAs (25):
hsa-miR-3130-3p, hsa-miR-432-3p, hsa-miR-1202, hsa-miR-573, hsa-miR-3194-5p, hsa-miR-1257, hsa-miR-92a-1-5p, hsa-miR-381-3p, hsa-miR-513a-3p, hsa-miR-22-3p, hsa-miR-655-3p, hsa-miR-4259, hsa-miR-513c-5p, hsa-miR-30c-1-3p, hsa-miR-764, hsa-miR-544a, hsa-miR-300, hsa-miR-143-3p, hsa-miR-552-3p, hsa-miR-30c-2-3p, hsa-miR-21-3p, hsa-miR-518c-3p, hsa-miR-3166, hsa-miR-511-5p, hsa-miR-26b-3p
